Phenotype: trabecula communis
Species: Danio rerio
Database: ZFIN single-gene phenotypes, by affected structure or process
Description: Cartilage formed via medial fusion between bilaterally paired trabecula cranii.
Identifier: ZFA:0001508
Synonyms: trabecular bar
Parent terms: is a chondrocranium cartilage; part of neurocranial trabecula; part of neurocranium; part of early palate
Aspect: zebrafish anatomy

Genes whose perturbation gives this phenotype (10):
- wnt9a (wingless-type MMTV integration site family, member 9A): (aplastic) zf220Tg + MO1-wnt9a (TU) ZDB-PUB-101201-5
- ttc8 (tetratricopeptide repeat domain 8): (aplastic) WT + MO3-ttc8 ZDB-PUB-080501-6
- tfap2a (transcription factor AP-2 alpha): (absent) tfap2a<m610/m610> (AB) ZDB-PUB-970210-31; (absent) tfap2a<m780/m780> (AB) ZDB-PUB-970210-31
- ift80 (intraflagellar transport 80 homolog (Chlamydomonas)): (aplastic) WT + MO1-ift80 ZDB-PUB-070504-26
- hdac4 (histone deacetylase 4): (hypoplastic) AB + MO1-hdac4 + MO2-hdac4 ZDB-PUB-120611-1; (deformed) AB + MO1-hdac4 + MO2-hdac4 ZDB-PUB-120611-1
- foxd3 (forkhead box D3): (absent) foxd3<m188/m188> (AB) ZDB-PUB-970210-31
- pdgfaa (platelet-derived growth factor alpha polypeptide a): (cleft) WT + MO1-pdgfaa ZDB-PUB-080227-18
- mir140 (microRNA 140): (increased length) ba2Tg/+ + MO1-mir140 ZDB-PUB-080227-18
- ids (iduronate 2-sulfatase): (shortened) AB + MO1-ids ZDB-PUB-201025-1
- noc: (absent) noc<m579/m579> (AB) ZDB-PUB-970210-31
